Organism: Xenopus laevis
Source: Gene Ontology annotations
Aspect: biological process
Evidence codes: IEA electronic annotation; IMP mutant phenotype; ISS sequence or structural similarity

Genes annotated directly (8):
- prickle1.S: acts upstream of or within, IMP PMID:15854914
- intu.S: acts upstream of or within, IMP PMID:16493421; IEA
- vangl2.S: acts upstream of or within, IMP PMID:12074560; IMP PMID:15854914
- dvl2.L (dishevelled segment polarity protein 2 L homeolog): acts upstream of or within, IMP PMID:18552847
- vangl2.L: acts upstream of or within, IMP PMID:34806749; ISS
- fat4.L (FAT atypical cadherin 4 L homeolog): acts upstream of or within, IEA
- fat4.S (FAT atypical cadherin 4 S homeolog): acts upstream of or within, IEA
- celsr2.L (cadherin EGF LAG seven-pass G-type receptor 2 L homeolog): acts upstream of or within, IEA

GO term: establishment of planar polarity
Coordinated organization of groups of cells in the plane of an epithelium, such that they all orient to similar coordinates.
Identifier: GO:0001736
Parent terms: is a establishment of tissue polarity; part of morphogenesis of a polarized epithelium
